GO term: cellular response to water stimulus
Species: Drosophila melanogaster
Database: Gene Ontology annotations
Description: Any process that results in a change in state or activity of a cell (in terms of movement, secretion, enzyme production, gene expression, etc.) as a result of a stimulus reflecting the presence, absence, or concentration of water.
Identifier: GO:0071462
Parent terms: is a response to water; is a cellular response to abiotic stimulus; is a cellular response to acid chemical; is a cellular response to oxygen-containing compound
Child terms with annotated genes: cellular response to water deprivation (1)
Aspect: biological process
Evidence codes: IMP mutant phenotype

Genes annotated directly (1):
- ppk28 (pickpocket 28): involved in, IMP PMID:20364123

Further genes annotated to more specific terms (1):
- CapaR (Capability receptor)
